H3K27me3 testis mm9
Mus musculus, Enrichr library ENCODE Histone Modifications 2015

Set type: genes marked by a histone modification in a cell type, from ChIP-seq
Resource: http://genome.ucsc.edu/ENCODE/downloads.html

Genes (2000):
1110004F10Rik, 1500012K07Rik, 1600014C23Rik, 1600029O15Rik, 1700003G18Rik, 1700022H16Rik, 1700023C21Rik, 1700031M16Rik, 1700039E22Rik, 1700054A03Rik, 1700067K01Rik, 1700092C10Rik, 1700108J01Rik, 1810019D21Rik, 1810034E14Rik, 2210408F21Rik, 2310034G01Rik, 2610016A17Rik, 2610035F20Rik, 2610307P16Rik, 2810405F15Rik, 2810459M11Rik, 3110039M20Rik, 3110082J24Rik, 4833418N02Rik,
4833428L15Rik, 4930426D05Rik, 4930429B21Rik, 4930449E01Rik, 4930455H04Rik, 4930512B01Rik, 4930520P13Rik, 4932441J04Rik, 5031434O11Rik, 5031439G07Rik, 5730488B01Rik, 5930403L14Rik, 6530402F18Rik, 9030612E09Rik, 9330158H04Rik, 9330179D12Rik, 9530026F06Rik, 9930012K11Rik, A230028O05Rik, A230077H06Rik, A330009N23Rik, A4galt, A930001C03Rik, Aadat, Aass,
Aatk, Abcc4, Abcd2, Abcg3, Abcg4, Abi3, Acaa2, Acat3, Acer2, Ache, Acta2, Actn1, Actrt3, Acvr1, Acvr1b, Acvrl1, Adam22, Adamts18, Adamts5, Adamtsl5, Adarb2, Adcy2, Adcy4, Adcy5, Adcy8,
Adcyap1, Adgrb2, Adgrg1, Adgrl3, Adra1a, Adra1b, Adra1d, Adra2a, Adra2b, Adrb1, Aebp1, Afap1l2, Agpat2, Agpat4, Ahnak, AI314831, AI506816, AI593442, AI606473, AI854517, Ajap1, Akap12, Alcam, Aldh1a2, Aldh1a3,
Aldh1l2, Aldh5a1, Alkal2, Alox12, Alox12e, Alox15, Alpl, Alx1, Alx3, Alx4, Amer2, Amigo2, Amotl2, Ank, Ank1, Ankrd13b, Ankrd33b, Ankrd34a, Ankrd34c, Ankrd35, Ano4, Ano6, Antxr2, Anxa11, Anxa2,
Ap3b2, Aplp1, Apobec3, Aqp3, Aqp5, Arap2, Arap3, Areg, Arhgap21, Arhgef1, Arhgef16, Arhgef17, Arhgef28, Arhgef5, Arid3c, Arl8a, Arl9, Armc10, Arrb1, Arsi, Artn, Asap1, Asap3, Ascl5, Bnc1, Asic2,
Asic4, Astn2, Atn1, Atoh1, Atosb, Atp10a, Atp12a, Atp1a1, Atp1a3, Atp2a3, Atp2b2, Atp6v1c2, Atp8a2, Atrnl1, Atxn1, AU022754, AU023871, Auts2, AW011738, B130024G19Rik, B230323A14Rik, B3gat2, B3gnt3, B3gnt7, B4galnt4,
Bace1, Bace2, Bag3, Barhl2, Barx1, Barx2, Basp1, Batf, Batf3, BB283400, BC048507, BC061194, BC068157, BC089491, BC096441, Bcam, Bcan, Bcar3, Bcl11a, Bcl11b, Bcl2, Bcl2l11, Bcl3, Bcl6, Bcl7a,
Bcl9, Bcl9l, Bcr, Bend3, Bend4, Bend7, Bhlha9, Bhlhe22, Bhmt2, Bicdl2, Bik, Bltp3b, Bmp1, Bmp2, Bmp4, Bmp7, Bnc2, Boc, Bsx, C130021I20Rik, C130074G19Rik, C1ql1, C1ql2, C1ql3, C1ql4,
C1qtnf3, C2cd2, Ca10, Ca11, Ca14, Ca2, Cabp7, Cachd1, Cacna1a, Cacna1b, Cacna1e, Cacna1g, Cacna1i, Cacna2d1, Cacna2d3, Cacnb3, Cacnb4, Cacng4, Cacng5, Cacng6, Cadm3, Cadm4, Cadps, Camk1d, Camk2g,
Camk2n1, Camk2n2, Camk4, Cap2, Capn2, Cartpt, Casr, Cast, Cavin1, Cbarp, Cblc, Cbr3, Cbs, Ccdc178, Ccdc185, Ccdc69, Ccdc8, Ccdc81, Ccdc92b, Ccin, Ccn1, Ccnd1, Ccnd2, Ccnjl, Ccrl2,
Ccsap, Cd109, Cd1d1, Cd248, Cd302, Cd83, Cd9, Cdc14a, Cdc50b, Cdh1, Cdh11, Cdh13, Cdh22, Cdh4, Cdh6, Cdk14, Cdk5r2, Cdkl1, Cdo1, Cdx1, Cdx2, Cebpa, Cebpd, Celf5, Cemip,
Cenpb, Cerkl, Cerox1, Cfap100, Cgnl1, Cgref1, Ch25h, Chac1, Chl1, Chn2, Chrd, Chrdl2, Chrm2, Chrna3, Chrna4, Chrnb1, Chrnb4, Chst14, Chst2, Chst3, Chsy3, Cilp2, Ckb, Ckmt1, Clcf1,
Cldn23, Cldn4, Cldn6, Clic1, Clic5, Clip2, Clpsl2, Clvs2, Cmklr1, Cmtm8, Cnih3, Cnn2, Cnnm1, Cntn1, Cntn2, Cntnap2, Cntnap5c, Cobll1, Coch, Col12a1, Col13a1, Col14a1, Col15a1, Col19a1, Col1a1,
Col1a2, Col23a1, Col24a1, Col26a1, Col27a1, Col2a1, Col5a1, Col8a2, Col9a2, Colgalt2, Comp, Copz2, Coro1a, Coro2b, Cpe, Cped1, Cplx1, Cpm, Cpne2, Cpne7, Cpt1a, Cpxm2, Crabp1, Crabp2, Crb2,
Crb3, Creb3l1, Creb5, Crhbp, Crhr1, Crip1, Crlf1, Crtac1, Csmd3, Csrp2, Ctbs, Scp2, Ctif, Ctnnal1, Ctsc, Ctso, Ctxnd1, Cwh43, Cxcl12, Cxxc4, Cxxc5, Cyba, Cybrd1, Cyfip1, Cpn1,
Cyp1b1, Cyp24a1, Cyp4f39, Cyp4v3, Cypt12, D030025P21Rik, D430041D05Rik, D630003M21Rik, D630045J12Rik, D7Ertd143e, D930007P13Rik, D930020B18Rik, Daam2, Dab1, Dact1, Dact2, Dapk1, Dapk2, Dbn1, Dbndd1, Dbx1, Dbx2, Dchs1, Dclk1, Dclk3,
Dct, Dcun1d4, Ddah2, Ddn, Decr1, Def8, Dennd11, Depdc7, Des, Dgka, Dgkb, Dgkh, Dgki, Dhh, Dio3, Dio3os, Dipk1c, Diras2, Disp3, Dkk1, Dkk3, Dlgap4, Dlk1, Dlk2, Dll4,
Dlx1as, Dlx2, Dlx3, Dlx4, Dlx4os, Dlx5, Dlx6, Dlx6os2, Dmbx1, Dmgdh, Dmrt1, Dmrt2, Dmrt3, Dmrta1, Dmrta2, Dmtn, Dnah11, Dnaja2, Dnajc22, Dnase2a, Dnmbp, Dnmt3a, Doc2b, Dok5, Dok6,
Dok7, Dpf1, Dpp10, Dpp4, Dppa3, Dpysl4, Dpysl5, Dram1, Draxin, Drc4, Drgx, Dscaml1, Dse, Dsp, Dst, Dtx1, Duox2, Duoxa2, Dusp4, Dux, Dyrk2, Dysf, E030030I06Rik, E130006D01Rik, E130201H02Rik,
E130215H24Rik, E2f3, Ebf2, Ebf4, Eci3, Edn1, Efhd2, Efna3, Egr2, Egr3, Elapor2, Elavl2, Elavl3, Elfn1, Elfn2, Elovl3, Elovl7, Emid1, Emilin2, Emilin3, Emx1, Emx2, Emx2os, En1, En2,
Eng, Entpd7, Entrep1, Entrep2, Eomes, Epas1, Epb41, Nbl1, Epcam, Epha10, Epha4, Ephx1, Ephx4, Epop, Epo, Erbb2, Erbb3, Erbb4, Esam, Espn, Esr2, Esrrg, Esyt1, Esyt3, Erf,
Ethe1, Etv1, Etv2, Etv4, Eva1c, Evx1, Evx1os, Evx2, Eya1, Eya2, F2r, Fabp3, Fah, Fam110c, Fam131b, Fam13c, Fam149a, Fam171b, Fam181b, Fam43a, Fam89a, Farp1, Fas, Faxc, Fbll1,
Fbln5, Fbxl13, Fbxo17, Fbxo2, Fbxo41, Fbxo44, Fcho1, Fendrr, Ferd3l, Fermt1, Fezf1, Fezf2, Fgf11, Fgf14, Fgf15, Fgf2, Fgf20, Fgf4, Fgf5, Fgf8, Fgf9, Fgfbp3, Fgfr2, Fgfr3, Fgfr4,
Fhdc1, Fhl3, Fibcd1, Fibin, Fkbp1b, Fkbp9, Fli1, Flnc, Flt1, Flt3, Flvcr2, Fmn2, Fmnl2, Fndc4, Fos, Fosl2, Foxa1, Foxa2, Foxa3, Foxb1, Foxb2, Foxc1, Foxc2, Foxd1, Foxd2,
Foxd2os, Foxd3, Foxe1, Foxf1, Foxf2, Foxg1, Foxi2, Foxi3, Foxl1, Foxl2, Foxl2os, Foxl3, Foxn4, Foxp2, Fras1, Frem2, Frmd4b, Frmd5, Frmpd1, Fry, Frzb, Fst, Fstl1, Fstl4, Fxyd7,
Fyb1, Fyn, Fzd10, Fzd2, G0s2, G6B, Gabbr1, Gabbr2, Gabra2, Gabrg1, Gabrg3, Gad1, Gad1os, Gal3st3, Galnt12, Galnt13, Galnt14, Galnt18, Galnt6, Garem1, Garem2, Gas2l2, Gas6, Gata3, Gata3os,
Gata3un, Gata4, Gata5, Gata6, Gbp7, Gbx1, Gbx2, Gcgr, Gcnt4, Gdf10, Gdf11, Gdf6, Gdf7, Gdnf, Gfod1, Gfpt2, Gfra1, Gfra2, Gfra3, Ggta1, Gipc3, Gja1, Gjb2, Gjb6, Gjd2,
Gjd2os, Gldc, Gli1, Glipr2, Glis1, Glp1r, Gm11110, Gm11346, Gm11529, Gm11762, Gm12830, Gm14169, Gm14204, Gm14207, Gm15179, Gm15663, Gm16551, Gm16675, Gm16793, Gm1715, Gm17762, Gm2061, Gm20753, Gm4349, Gm5069,
Gm5089, Gm53, Gm5468, Gm9767, Gm9899, Gm9926, Gmpr, Gng2, Gngt2, Golim4, Golm1, Gpat3, Gpc5, Gpnmb, Gpr12, Gpr15, Gpr156, Gpr157, Gpr176, Gpr4, Gpr45, Gpr6, Gpr85, Gprc5c, Gpsm1,
Gramd1b, Gramd2b, Grb10, Grem1, Grhl2, Grhl3, Grid1, Grid2, Grik3, Grik4, Grin2c, Grip1, Grk3, Grm3, Grm8, Grtp1, Gsc, Gsc2, Gsx1, Gsx2, Gucy1a2, Gucy2e, Gulp1, Gusb, Gyg1,
H1f1, H1f5, H2-M5, H2-Q1, H2-Q10, H2-Q6, H2-Q7, H2-Q8, H2-Q9, H2-T10, H2-T13, H2-T5, H3c6, H4c14, Hand1, Hand2, Hcn1, Hcn4, Hecw2, Heg1, Hes1, Hes2, Hes5, Hhex, Hhipl1,
Hic1, Hid1, Hif3a, Hlx, Hmx2, Hmx3, Hnf1a, Hnf1b, Hoga1, Hopx, Hoxa1, Hoxa10, Hoxa11, Hoxa11os, Hoxa13, Hoxa2, Hoxa3, Hoxa5, Hoxa6, Hoxa7, Hoxa9, Hoxaas3, Hoxb1, Hoxb13, Hoxb2,
Hoxb4, Hoxb5, Hoxb7, Hoxb8, Hoxb9, Hoxc10, Hoxc11, Hoxc12, Hoxc13, Hoxc5, Hoxc6, Hoxc8, Hoxc9, Hoxd1, Hoxd10, Hoxd11, Hoxd12, Hoxd13, Hoxd3, Hoxd9, Hpn, Hpse, Hrh1, Hrk, Hs3st3b1,
Hs3st6, Hs6st3, Hsf4, Hsfy2, Hspa12a, Hspb1, Hspb7, Hspb8, Htr1d, Htr2a, Htr5a, Htr7, Htra4, Hunk, Ica1, Icam1, Icam5, Icosl, Idh2, Ier2, Ier5l, Ifnar2, Ifne, Ifngr2, Ifnlr1,
Igdcc3, Igf2bp1, Igf2bp2, Igf2os, Igfbp2, Igfbp4, Igfbp5, Igfbp6, Igsf21, Igsf5, Igsf9, Ihh, Ikzf1, Ikzf3, Ikzf4, Il10rb, Il20ra, Il22ra1, Il27ra, Ildr1, Ildr2, Impa2, Inka1, Inpp1, Insm1,
Insrr, Irag2, Irak3, Irf2, Irf4, Irf5, Irf6, Irf8, Irx1, Irx3, Irx5, Isl2, Islr2, Ism1, Isoc1, Itga11, Itga2, Itga3, Itga5, Itga7, Itga9, Itgav, Itgb3, Itgb4, Itpkb,
Itprip, Itpripl2, Jade2, Jakmip2, Jdp2, Jph4, Kank1, Kank4, Kcna2, Kcna3, Kcnc2, Kcnc3, Kcnc4, Kcnd2, Kcng1, Kcnh3, Kcnh4, Elk3, Kcnj10, Kcnj12, Kcnj3, Kcnj4, Kcnj6, Kcnj8, Kcnk1,
Kcnk12, Kcnk15, Kcnma1, Kcnn2, Kcnv1, Kcp, Kctd16, Kctd8, Kdr, Khdc3, Kif13a, Kif1a, Kif21a, Kif26a, Kif2b, Kirrel1, Kirrel2, Kl, Klb, Klf14, Klf17, Klf2, Klf3, Klhl14, Klhl29,
Klk8, Kndc1, Kpna3, Kremen2, Krt18, Krt2, Krt27, Krt4, Krt83, Krtap17-1, L3mbtl3, L3mbtl4, Lad1, Lama3, Lasp1, Lbh, Lbhd2, Lbx1, Ldb1, Ldlrad4, Lef1, Lemd1, Lfng, Lgals3, Lgi2,
Lgi3, Lhcgr, Lhfpl2, Lhx1, Lhx1os, Lhx3, Lhx4, Lhx5, Lhx6, Lhx8, Lhx9, Lingo2, Lipa, Lipg, Tbx1, Lmo1, Lmo4, Lmo7, Lmod1, Lmx1b, Lox, Loxhd1, Loxl2, Loxl4, Lpar1,
Lppos, Lrfn1, Lrfn2, Lrfn3, Lrfn5, Lrp3, Lrp8, Lrrc26, Lrrc7, Lrrc8c, Lrriq1, Lrrk2, Lrrn2, Lrrtm3, Ltap1, Ltbp4, Luzp1, Luzp2, Lvrn, Ly6e, Ly6h, Ly75, Lynx1, Lypd1, Lypd3,
Lypd6b, Lysmd2, Lyzl4, Macroh2a2, Maf, Magel2, Mal, Mal2, Maml3, Mansc4, Map1b, Map4k4, Map6, Mapk11, Mapk12, Mapk13, Mapk4, Ebf3, Marchf4, Mast1, Mb21d2, Mboat1, Mc3r, Mcam, Mcc,
Mcoln2, Mctp2, Mdfi, Mdga1, Mdm4, Mecom, Med12l, Medag, Meg3, Megf10, Megf11, Meis1, Meis2, Meis3, Mertk, Metrnl, Mex3a, Mfap4, Mfsd6, Mgat3, Midn, Mir10b, Mir1247, Mir124a-1, Mir124a-1hg,
Mir124a-3, Mir125a, Mir128-2, Mir129-2, Mir132, Mir137, Mir181a-1, Mir181b-1, Mir1895, Mir1900, Mir1901, Mir1907, MIR193, Mir196a-1, Mir196b, Mir203, Mir212, Mir219a-2, Mir290a, Mir291a, Mir3078, Mir3081, Mir3093, Mir5046, Mir5103,
Mir5135, Mir615, Mir9-1, Mir9-2, Mir99b, Mira, Mirlet7e, Mixl1, Mkx, Mlkl, Mmp11, Mmp14, Mmp24, Mmp25, Mmp28, Mnx1, Mob3b, Mocos, Mogat1, Moxd1, Mphosph6, Mpp2, Mppe1, Mpped2, Mpzl2,
Mroh5, Mrpl4, Msc, Msgn1, Msi1, Msi2, Msx1, Msx1os, Msx2, Mtag2, Mtcl1, Mtus1, Mxi1, Myadml2, Myb, Mybpc1, Mycl, Myef2l, Myf6, Mylk2, Myo1e, Myo5b, Myo5c, Myocd, Nalf1,
Nav1, Ncald, Nccrp1, Nck2, Ncmap, Ncs1, Ndnf, Nebl, Nectin1, Nefm, Neil2, Nell1, Neurod2, Neurog2, Neurog3, Nfatc1, Nfatc4, Nfe2l2, Nfib, Nfil3, Nfkb1, Nfkb2, Nfkbia, Ngfr, Nherf1,
Nherf2, Nhsl3, Niban2, Nin, Nkain3, Nkd1, Nkx1-2, Nkx2-1, Nkx2-2, Nkx2-2os, Nkx2-3, Nkx2-4, Nkx2-5, Nkx2-6, Nkx2-9, Nkx3-1, Nkx3-2, Nkx6-1, Nkx6-3, Nlrx1, Nme4, Nnt, Nodal, Myc, Nol4,
Nol4l, Notum, Nova2, Npas2, Npas3, Npffr1, Npffr2, Nphs1os, Npr1, Npr2, Npr3, Nptx1, Npy, Npy1r, Npy2r, Npy5r, Nr2e1, Nr2f1, Nr2f1os, Nr4a1, Nr4a2, Nr4a3, Nrg1, Nrg2, Nrg3,
Nrgn, Nrip1, Nrn1, Nrp2, Nrros, Nrsn2, Nt5c1a, Ntf3, Ntf5, Ntn3, Ntn4, Ntng1, Ntrk1, Ntrk3, Nxph1, Nxph3, Nxph4, Nxt1, Nynrin, Oaf, Ola1, Olfm2, Olfml2a, Olig2, Onecut1,
Onecut2, Onecut3, Or8s2, Osbpl3, Osbpl6, Osmr, Osr1, Osr2, Otp, Otx1, Otx2os1, Ovol2, P2rx2, P3h2, P3h4, P4ha2, Pacsin1, Pacsin3, Pak5, Pald1, Palm3, Pamr1, Pantr1, Papss2, Pard3,
Pard3b, Pard6g, Parm1, Parp14, Parp16, Pax1, Pax1dt, Pax2, Pax3, Pax6, Pax6os1, Pax7, Pax9, Pbx3, Pcdh1, Pcdh7, Pcdha11, Pcdha4, Pcdha4b, Pcdha6, Pcdhac2, Pcdhga10, Pcdhga11, Pcdhga4, Pcdhga9,
Pcdhgb2, Pcdhgb4, Pcdhgb7, Pcdhgb8, Pcdhgc3, Pcdhgc4, Pced1b, Pcnx2, Pcolce2, Pcp4l1, Pcsk2, Pcsk2os1, Pcsk7, Pcsk9, Pde10a, Pde3a, Pde4dip, Pdgfa, Pdgfc, Pdgfd, Pdgfra, Pdlim4, Pdx1, Pecr, Peg10,
Peli2, Pfdn4, Pfkfb3, Pfkl, Pfn3, Pgcka1, Pgr, Phactr2, Phax, Pheta2, Phf19, Phlda1, Phlda2, Phlda3, Phlpp1, Phospho1, Phox2a, Phox2b, Pi4ka, Pianp, Pigp, Pigz, Pik3c2b, Pik3c2g, Pik3r5,
Pip5k1b, Pip5kl1, Pitpnm3, Pitx1, Pitx2, Pkdcc, Pkia, Pla2g12b, Pla2g4e, Plag1, Platr8, Plbd1, Plcl1, Pld1, Pld2, Pld5, Plek2, Plekhg3, Plekhg6, Plekhh2, Plekhh3, Plpp3, Plpp4, Plpp6, Plppr5,
Plut, Plvap, Plxna2, Plxna4, Plxnd1, Pml, Pnma2, Pnpla1, Podxl, Polm, Popdc1, Pou3f1, Pou3f2, Pou3f3, Pou4f2, Pparg, Ppfia2, Ppfia3, Ppm1h, Ppm1j, Ppp1r18, Ppp1r1a, Ppp1r1b, Ppp3ca, Prag1,
Prdm12, Prdm13, Prdm14, Prdm16, Prdm6, Prdm8, Prep, Prex2, Mbp, Prickle2, Prkcd, Prkce, Prkcg, Prkch, Prkd1, Prkd2, Rax, Prmt8, Prodh2, Prokr2, Prom2, Prox1, Prph, Prr12, Prr14,
Prrg4, Prrt1, Prrx1, Prrx2, Prss12, Prss23, Prtg, Psd2, Psmb8, Psme4, Pstpip2, Ptch1, Pter, Ptgfrn, Ptgr3, Pthlh, Ptk2b, Ptms, Ptpn3, Ptpn5, Ptprf, Ptpro, Ptprr, Pudp, Pvalb,
Pwwp2b, Tns1, Pyy, Qprt, Rab15, Rab31, Rab34, Rab37, Rab6b, Ralgapa2, Ralyl, Ramp2, Rap1gds1, Rapgef3, Rapgef4, Rara, Rarb, Rasal1, Rasgef1a, Rasgrf1, Rasgrp1, Rasl10a, Rassf10, Rassf2, Rassf5,
Rbfox3, Rbm20, Rbm24, Rbm47, Rbms1, Rbmx, Rbpjl, Rcan2, Rcn3, Rcsd1, Rem1, Ret, Retreg1, Rfx4, Rfx6, Rgcc, Rgs10, Rgs6, Rhbdf1, Rhbdl3, Rhoc, Rhod, Rhoq, Rhou, Rhpn2,
Rilpl1, Rimbp2, Rims1, Rims4, Rin3, Ripk4, Ripply2, Ripply3, Rln3, Rnf150, Rnf214, Rnf217, Rnpep, Rnpepl1, Robo2, Ror2, Rpf1, Rps25, Rps6ka4, Rragd, Rspo1, Rtbdn, Rtn4r, Rtn4rl1, Runx2,
Rxrg, S100a10, S1pr1, S1pr3, Sall3, Samd14, Samd4, Satb1, Sds, Scara3, Scd1, Scel, Scin, Scn4b, Scn5a, Scn8a, Scnn1a, Scnn1b, Scnn1g, Scrt2, Sct, Sctr, Scube3, Sdc2, Sdc3,
Sdk2, Tdh, Sel1l3, Selenon, Sema3c, Sema3d, Sema3e, Sema4g, Sema5b, Sema6a, Sema6b, Sema6c, Sergef, Serinc2, Serpine2, Set, Setbp1, Sez6, Sez6l, Sfn, Sfrp1, Sfrp2, Sfta3, Sp5, Sgce,
Sgk1, Sgo2b, Sgsm1, Shank1, Shc3, Shd, Shisa5, Shisa6, Shisal2b, Shox2, Shroom1, Shroom3, Shtn1, Sim1, Sim2, Sirpa, Sirt4, Six1, Six2, Six3, Six3os1, Six4, Six6, Skap1, Skor1,
Skor2, Skp1, Slain1, Slamf6, Slc10a4, Slc10a4-ps, Slc16a12, Slc16a13, Slc16a14, Slc16a9, Slc17a7, Slc18a3, Slc1a3, Slc1a4, Slc22a23, Slc25a1, Slc25a24, Slc25a53, Slc26a4, Slc29a2, Slc30a10, Slc30a3, Slc32a1, Slc35f1, Slc38a1,
Slc38a2, Slc39a8, Slc40a1, Slc44a1, Slc44a5, Slc60a2-ps1, Slc66a2, Slc6a1, Slc6a11, Slc6a15, Slc6a2, Slc6a20a, Slc6a3, Slc6a4, Slc6a5, Slc6a7, Slc7a10, Slc7a7, Slc8a3, Slco2a1, Slco4c1, Slfn5, Slfn9, Slit3, Slitrk3,
Slitrk5, Smad6, Smagp, Smarca2, Smarcd3, Smim43, Smo, Smox, Smpdl3b, Snai2, Snap29, Sncaip, Sntb1, Snx22, Snx33, Sobp, Sorbs3, Sorcs1, Sorcs3, Sorl1, Sowahb, Sox1, Sox10, Sox13, Sox14, Sox17,
Sox1ot, Sox2, Sox21, Sox7, Sox8, Sox9, Sp9, Spata3, Spata6l, Speer8-ps1, Speg, Spmip5, Spock1, Spock2, Spon1, Spred2, Sprn, Spry4, Spsb4, Sptb, Srd5a2, Srgap1, Srrm4, Ssb, St14,
St3gal6, St6gal1, St6galnac3, St8sia6, Stac, Stac2, Stard10, Stard5, Stk24, Stk32b, Stmn2, Stmn3, Stpg3, Stra6, Stum, Stx1a, Stx3, Sucnr1, Sulf1, Sulf2, Sv2b, Svep1, Swap70, Syde1, Syk,
Sympk, Sync, Syne2, Syne3, Syngr1, Synj2, Synpo, Sypl2, Syt12, Syt13, Syt15, Syt2, Syt6, Syt9, T, Tac1, Tacstd2, Tafa2, Tagln2, Tagln3, Tal1, Tamalin, Tap1, Tbc1d1, Tbc1d8,
Tbl2, Tbx15, Tbx18, Tbx2, Tbx20, Tbx3, Tbx4, Tcea3, Tcerg1l, Tcf20, Tcf7l2, Tcim, Tdrd6, Tead1, Tead4, Tekt5, Tenm4, Tesc, Tex26, Tfap2a, Tfap2b, Tfap2c, Tfap2e, Tgfb1, Tgfb3,
Thbs4, Thpo, Thra, Thrb, Thsd1, Thsd7a, Tiam2, Tifa, Timp3, Tjp2, Tlcd3a, Tlcd5, Tle3, Tll1, Tlr2, Tlr3, Tlr5, Tlx1, Tlx2, Tlx3, Tm6sf1, Tmc5, Tmco4, Tmem117, Tmem121,
Tmem121b, Tmem132b, Tmem132c, Tmem132d, Tmem132e, Tmem144, Tmem151a, Tmem151b, Tmem158, Tmem163, Tmem169, Tmem178, Tmem200a, Tmem229b, Tmem44, Tmem50a, Tmem63a, Tmem63b, Tmem74b, Tmprss2, Tmtc2, Tnfaip2, Tnfaip6, Tnfaip8l3, Tnfrsf11a,
Tnfrsf12a, Tnfrsf13c, Tnfrsf19, Tnfsf12, Tnik, Tnrc18, Tns3, Tox3, Tpbg, Tpm1, Tpm2, Tpm4, Trabd2b, Traf4, Trappc4, Trarg1, Trerf1, Trhde, Trib3, Tril, Trim36, Trim56, Trim62, Trim71, Trim80,
Trnp1, Trp53inp2, Trp73, Trpa1, Trpc3, Trpc4, Trpm4, Trps1, Tspan2, Tspan5, Tspo, Ttc3, Ttc7, Ttc9, Ttc9b, Ttll11, Ttyh1, Tuba1a, Tuba1c, Tuba4a, Tuba8, Tubb2a, Tubb2b, Tubb3, Tubb4a,
Tulp1, Tunar, Twist1, Txndc5, Tyro3, Ubap2l, Ubash3b, Ube2ql1, Ubtf, Ugt8a, Unc5c, Unc79, Uncx, Usp43, Usp44, Usp46, Utf1, Vamp5, Vamp8, Vash2, Vasp, Vav2, Vax1, Vcan, Vegfb,
Vegfc, Vgll2, Vgll3, Vipr1, Vipr2, Virma, Vsig10, Vstm2b, Vstm2l, Vstm4, Vsx1, Vsx2, Vwa5b2, Vwce, Wdr86, Wdr95, Wfdc2, Wif1, Wipf1, Wls, Wnk2, Wnk4, Wnt1, Wnt10b, Wnt11,
Wnt2b, Wnt3, Wnt3a, Wnt4, Wnt7a, Wnt9b, Wt1, Wwc1, Wwtr1, Xkr7, Zar1, Zbtb39, Zbtb4, Zbtb8b, Zcchc24, Zdhhc14, Zdhhc18, Zeb2os, Zfhx4, Zfp142, Zfp365, Zfp36l1, Zfp385a, Zfp40, Zfp423,
Zfp503, Zfp536, Zfp563, Zfp575, Zfp599, Zfp608, Zfp618, Zfp641, Zfp703, Zfp710, Zfp764l1, Zfp804a, Zfp827, Zfp9, Zfta, Zhx2, Zic1, Zic2, Zic5, Zkscan4, Zmat3, Znrf4, Zp3
